Structure: M3L
Species: Caenorhabditis elegans
Database: WormBase anatomy annotations
Description: Pharyngeal sensory-motorneurons
Identifier: WBbt:0004471
Parent terms: is a M3 neuron

Genes expressed here (29):
- acc-1 (Acetylcholine-gated chloride channel subunit acc-1;Ligand-gated ion channel 50): WBPaper00049020 | enriched, WBPaper00061651; WBPaper00065841
- aqp-5 (AQuaPorin or aquaglyceroporin related): WBPaper00060815 | enriched, WBPaper00061651; WBPaper00065841
- ceh-2 (Homeobox protein ceh-2): WBPaper00005973; WBPaper00060123 | enriched, WBPaper00061651; WBPaper00065841
- ceh-34 (Homeobox protein ceh-34): WBPaper00037049; WBPaper00060123 | enriched, WBPaper00061651; WBPaper00065841
- ceh-54 (Homeobox domain-containing protein): WBPaper00060123 | enriched, WBPaper00065841
- cysl-1 (Cysteine synthase 1): WBPaper00040881
- eat-4 (Major facilitator superfamily (MFS) profile domain-containing protein;putative vesicular glutamate transporter eat-4): WBPaper00003349; WBPaper00044482 | enriched, WBPaper00061651; WBPaper00065841
- egl-36 (Potassium voltage-gated channel protein egl-36): WBPaper00002851 | enriched, WBPaper00061651; WBPaper00065841
- exc-7 (RRM domain-containing protein): WBPaper00058767 | enriched, WBPaper00061651
- flp-13 (SPSAVPLIRF-amide): WBPaper00024197; WBPaper00030839 | enriched, WBPaper00061651; WBPaper00065841
- flp-18 (SVPGVLRF-amide 3): WBPaper00006174 | uncertain, WBPaper00024197
- glr-8 (Ionotropic glutamate receptor L-glutamate and glycine-binding domain-containing protein): WBPaper00004567 | enriched, WBPaper00065841
- inx-3 (Innexin-3): WBPaper00034741
- lgc-38 (Gamma-aminobutyric acid receptor subunit beta): WBPaper00050266
- lin-41 (Protein lin-41): WBPaper00061922
- mnm-2 (Zinc finger protein mnm-2): WBPaper00031067 | enriched, WBPaper00065841
- nhr-239 (Nuclear receptor domain-containing protein): uncertain, WBPaper00041200
- nlp-3 (Neuropeptide-Like Protein): WBPaper00004975
- npr-1 (Neuropeptide receptor npr-1): WBPaper00005512
- npr-19 (G-protein coupled receptors family 1 profile domain-containing protein): WBPaper00050753
- pnc-1 (nicotinamidase): WBPaper00045161
- qui-1 (Protein qui-1): uncertain, WBPaper00062520
- rig-5 (Ig-like domain-containing protein): enriched, WBPaper00065841 | uncertain, WBPaper00033047
- rig-6 (Contactin rig-6): WBPaper00041705
- ser-7 (G-protein coupled receptors family 1 profile domain-containing protein): WBPaper00026843 | enriched, WBPaper00061651; WBPaper00065841
- sng-1 (Synaptogyrin homolog 1): WBPaper00039786 | enriched, WBPaper00061651; WBPaper00065841
- syg-1 (Ig-like domain-containing protein;Synaptogenesis protein syg-1): uncertain, WBPaper00033047
- unc-47 (Vesicular GABA transporter): WBPaper00050266
- unc-7 (Innexin;Innexin unc-7): WBPaper00047129

Genes expressed here: WBPaper00060123 (13):
- ceh-100 (Homeobox domain-containing protein)
- ceh-21 (Homeobox protein ceh-21)
- ceh-30 (Homeobox protein ceh-30)
- ceh-38 (Homeobox protein ceh-38;One cut domain family member)
- ceh-39 (Homeobox protein ceh-39)
- ceh-41 (Homeobox domain-containing protein)
- ceh-44 (Homeobox protein cut-like ceh-44)
- ceh-48 (One cut domain family member)
- ceh-58 (Homeobox domain-containing protein)
- ceh-74 (Homeobox domain-containing protein)
- ceh-82 (Homeobox domain-containing protein)
- ceh-88 (Homeobox domain-containing protein)
- ceh-89 (Homeodomain-only protein)

Genes expressed here: enriched, WBPaper00061651 (26):
hil-7, tass-1, ctc-3, Y116F11A.6, cfz-2, nlp-10, ugt-50, unc-41, C15H9.9, H11E01.3, rplp-0, lntl-1, aqp-2, ND6, vamp-8, eat-6, F48A9.2, DH11.5, T07C4.3, F42C5.9, F54E4.3, B0228.7, ndfl-4, mig-10, aly-3,
lec-3

Genes expressed here: enriched, WBPaper00061651; WBPaper00065841 (39):
- ast-1 (Transcription factor ast-1)
- C37C3.12 (Pituitary tumor-transforming gene 1 protein-interacting protein)
- C50C3.5 (putative calcium-binding protein C50C3.5)
- C54D10.5 (G-protein coupled receptors family 1 profile domain-containing protein)
- C54E4.4 (uncharacterized protein)
- degt-1 (Acid-sensing ion channel 1)
- dhrr-1 (G_PROTEIN_RECEP_F2_4 domain-containing protein)
- exc-9 (Cysteine-rich protein 1)
- eya-1 (Protein phosphatase eya-1)
- F13H10.6 (Cysteine-rich transmembrane CYSTM domain-containing protein)
- F19C6.4 (Peptidase_M13 domain-containing protein;Peptidase_M13_N domain-containing protein)
- F19C7.8 (SH3 domain-containing protein)
- F28C6.5 (Amelotin)
- F28F5.4 (Uroporphyrinogen_deCOase domain-containing protein)
- F32D1.3 (TPR_REGION domain-containing protein;dolichyl-phosphate-mannose--protein mannosyltransferase)
- F56C4.1 (uncharacterized protein)
- flp-4 (FMRF-Like Peptide)
- flp-5 (GAKFIRF-amide)
- H10D18.5 (DUF7153 domain-containing protein)
- hmp-2 (Armadillo/beta-catenin-like repeat protein;Beta-catenin-like protein hmp-2)
- kin-36 (Protein kinase domain-containing protein)
- lgc-47 (Ligand-gated ion channel 50)
- nab-1 (Neurabin-1)
- nhr-136 (Nuclear hormone receptor family member nhr-136;Nuclear receptor domain-containing protein)
- nlp-59 (Neuropeptide-Like Protein)
- nlp-68 (Neuropeptide-like protein 68)
- npr-6 (G-protein coupled receptors family 1 profile domain-containing protein)
- nssp-35 (Activin_recp domain-containing protein)
- nssp-41 (MS Related Protein)
- pqn-36 (Prion-like-(Q/N-rich)-domain-bearing protein)
- ptrg-1 (Tyrosine-protein phosphatase 4)
- pugs-6 (BPTI/Kunitz inhibitor domain-containing protein)
- ras-1 (R-RAS related)
- rig-3 (Neuronal immunoglobulin domain-containing protein rig-3)
- srsy-2 (G_PROTEIN_RECEP_F1_2 domain-containing protein)
- ssp-28 (Saposin B-type domain-containing protein)
- ttr-44 (Transthyretin-like family protein)
- Y53G8AL.4 (Apple domain-containing protein)
- Y55B1BR.6 (Ovule protein)

Genes expressed here: enriched, WBPaper00065841 (148):
F26E4.7 kin-33 T13C2.2 ser-2 Y66D12A.24 twk-30 smoc-1 nhr-275 nsph-1.1 clec-90 nhr-35 bigr-1 dop-5 nhr-84 cpna-4 athp-3 iglr-3 F56A11.4 shl-1 M195.2 ncx-1 F42A9.18 tbc-17 npr-24 K11E4.6
lgc-31 F49E10.4 dma-1 M02D8.5 pho-8 nssp-73 pqn-89 klu-2 sqr-1 C05C9.1 lron-12 F35C8.9 rgs-4 glb-27 lgc-13 mgl-1 fbxb-70 D1053.3 ncam-1 abt-4 fbxc-57 spv-1 C34B4.3 pbo-1 Y38H6C.20
ins-10 lgc-49 lhpp-1 R07B1.13 F16B12.5 Y73B3A.2 C50C3.17 trhr-1 jkk-1 F56C9.8 gpla-1 F14B6.2 acr-17 tag-294 vab-10 crim-1 F16B3.3 atln-2 R07B1.7 F55D12.5 ser-3 prhg-1 acr-20 mec-2 glb-19
R11G10.3 npr-2 C08G5.6 cep-1 gpx-1 F40F9.10 acy-3 gldi-7 klu-1 F28E10.1 npr-20 K07H8.11 ZC443.2 linc-164 F54D1.6 F58E6.11 lgc-18 ztf-11 F53A2.1 lgc-55 D1081.4 abf-2 lgc-14 srd-49 Y46E12BL.8
frpr-18 glr-7 F26F2.8 F16F9.1 shw-1 K02E10.6 lgx-1 lgc-19 frpr-5 tbx-2 frm-3 ensh-1 ubc-17 lron-15 npr-14 daf-38 F29B9.5 glna-3 W03F9.4 acr-15 tag-120 C30G12.1 frpr-4 tsp-13 cbn-1
set-11 nssp-20 Y50D4B.1 Y40C5A.4 npr-29 lgc-17 ttx-3 ncs-5 Y116A8B.4 flp-32 Y72A10A.1 nhr-183 T10B5.10 igcm-2 kvs-5 nmgp-1 fbxc-41 frpr-16 C08G9.1 W05H12.1 glb-16 T24F1.4 nhr-182
